MP:0005352 small cranium
Mus musculus, Enrichr library MGI Mammalian Phenotype 2017

Set type: genes associated with a phenotype

Genes (30):
Postn Mir92-1 Cpap Ift80 Npr2 Mmp14 Ptpn11 Chuk Evc2 Gja1 Clcn7 Fgfr1 Lmna Pappa2 Bmp5 Mnt Eya1 Ddr2 Med31 Col2a1 Tnfsf11 Mmp16 Trim37 Dym Gtf2ird1
Tent5a Fgfrl1 Dph1 Phex Lrp6
